Organism: Homo sapiens
Source: GenCC gene-disease validity submissions

Genes (1):
- CEP152 (centrosomal protein 152): definitive (autosomal recessive, ClinGen) PMID:20598275 PMID:21131973

Disease: microcephaly with or without short stature
Identifier: MONDO:0100346
